Organism: Bos taurus
Source: Gene Ontology annotations
Aspect: biological process
Evidence codes: IBA biological aspect of ancestor; IEA electronic annotation; ISS sequence or structural similarity

Genes annotated directly (9):
- CLMN (calmin): involved in, IBA
- CDKN2B (cyclin dependent kinase inhibitor 2B): involved in, IBA; ISS
- BTG1 (BTG anti-proliferation factor 1): involved in, ISS; IBA
- BCL6 (BCL6 transcription repressor): involved in, ISS PMID:15507530
- SAV1 (salvador family WW domain containing protein 1): involved in, IBA
- KANK2 (KN motif and ankyrin repeat domains 2): involved in, ISS; IBA; IEA
- ECRG4 (ECRG4 augurin precursor): involved in, ISS (occurs in brain ependyma; occurs in choroid plexus; occurs in neuroepithelial stem cell) PMID:21349154
- NUPR2 (nuclear protein 2, transcriptional regulator): involved in, ISS; IBA
- MINAR1 (membrane integral NOTCH2 associated receptor 1): involved in, IBA; IEA

Genes annotated directly: involved in, IEA (106):
A0AAF6ZDH4, ABI3BP, ACVRL1, ADARB1, ADGRG1, ALDH1A2, ALOX15B, APC, AR, ATF5, ATG101, AVPR2, BMP5, BMP7, BMPR2, CDC73, CDKN1A, CDKN1B, CDKN2A, CDKN2C, CDKN2D, CHD5, CLDN19, CLDN3, COPS8,
CSF1R, CTNNBIP1, CYP1B1, CYP27B1, DDAH1, DIS3L2, DLC1, DLEC1, DLL1, DNAJA3, ENPP7, EREG, ETV3, FEZF1, FGFR2, FKTN, FOXP3, FRZB, FYRD1, GSDME, GTPBP4, HNF4A, HRAS, IFI35, IFIT3,
IL10, IL1B, ING4, ITGA1, KAT2B, LYN, MMRN2, MYOCD, NACC2, NDRG1, NF2, NHERF1, NIBAN2, NOTCH1, NTRK1, NUDT6, NUP62, PDS5B, PIM2, PML, PODN, PROX1, PTEN, PTK2B, PTPN14,
PTPN2, PTPRJ, PTPRU, RAF1, RARRES1, RB1CC1, RERG, RNF139, SFRP5, SH2B3, SH3BP4, SMAD3, SMARCA2, ST18, STK11, STRN, TESC, TGFB3, THBS1, TIAL1, TMEM127, TNFRSF9, TP53INP1, ULK1, WNT9A,
WT1, WWC1, WWC2, ZBTB49, ZBTB7C, ZNF503

Genes annotated directly: involved in, IEA; ISS (6):
- TGFB1 (transforming growth factor beta 1)
- CEBPA (CCAAT enhancer binding protein alpha)
- HRG (histidine rich glycoprotein)
- NMI (N-myc and STAT interactor)
- GPLD1 (glycosylphosphatidylinositol specific phospholipase D1)
- SCIN (scinderin)

Genes annotated directly: involved in, ISS (12):
BMP4, CD9, CTNNB1, FTH1, GATA3, GJA1, INSM1, IRF6, ITGB1BP1, RAPGEF2, SMYD2, TGFB2

Genes annotated directly: involved in, ISS; IEA (7):
CIB1, MYOG, F2R, TES, CNOT7, TENT5B, INHBA

Further genes annotated to more specific terms (118):
- IL4I1 (interleukin 4 induced 1)
- PLA2G2D3 (calcium-dependent phospholipase A2 PLA2G2D3)
- TRIM32 (tripartite motif containing 32)
- CDKN1C (cyclin dependent kinase inhibitor 1C)
- FOXJ1 (forkhead box J1)
- E2F1 (E2F transcription factor 1)
- ALOX5 (arachidonate 5-lipoxygenase)
- MED1 (mediator complex subunit 1)
- APOE (apolipoprotein E)
- DLG5 (discs large MAGUK scaffold protein 5)
- GDPD2 (glycerophosphodiester phosphodiesterase domain containing 2)
- EFEMP2 (EGF containing fibulin extracellular matrix protein 2)
- IL12B (interleukin 12B)
- ANG (angiogenin, ribonuclease, RNase A family, 5)
- MSTN (myostatin)
- KDF1 (keratinocyte differentiation factor 1)
- RC3H1 (ring finger and CCCH-type domains 1)
- GDF2 (growth differentiation factor 2)
- TMEM131L (transmembrane 131 like)
- APPL2 (adaptor protein, phosphotyrosine interacting with PH domain and leucine zipper 2)
- LGALS9 (galectin 9)
- CNTF (ciliary neurotrophic factor)
- GLMN (glomulin, FKBP associated protein)
- SNAI2 (snail family transcriptional repressor 2)
- WNT5A (Wnt family member 5A)
- GPER1 (G protein-coupled estrogen receptor 1)
- CD274 (CD274 molecule)
- IHH (Indian hedgehog signaling molecule)
- PAK1 (p21 (RAC1) activated kinase 1)
- PTN (pleiotrophin)
- BRCA2 (BRCA2 DNA repair associated)
- CCL2 (chemokine (C-C motif) ligand 2)
- FLCN (folliculin)
- GREM1 (gremlin 1, DAN family BMP antagonist)
- TSC22D1 (TSC22 domain family member 1)
- SCRIB (scribble planar cell polarity protein)
- ARG1 (arginase 1)
- PARP10 (poly(ADP-ribose) polymerase family member 10)
- ACVR1C (activin A receptor type 1C)
- APLN (apelin)
- MTSS1 (MTSS I-BAR domain containing 1)
- HES1 (hes family bHLH transcription factor 1)
- PRKAR1A (protein kinase cAMP-dependent type I regulatory subunit alpha)
- SULF1 (sulfatase 1)
- EPPK1 (epiplakin 1)
- VSIG4 (V-set and immunoglobulin domain containing 4)
- ARG2 (arginase 2)
- LOC100126230 (JY-1)
- PDCD1LG2 (programmed cell death 1 ligand 2)
- TNFAIP3 (TNF alpha induced protein 3)
- LOC507201 (phospholipase A2, group IIA (platelets, synovial fluid))
- FLT1 (fms related receptor tyrosine kinase 1)
- SMAD7 (SMAD family member 7)
- SDC4 (syndecan 4)
- MN1 (MN1 proto-oncogene, transcriptional regulator)
- TWSG1 (twisted gastrulation BMP signaling modulator 1)
- CNN1 (calponin 1)
- VTCN1 (V-set domain containing T cell activation inhibitor 1)
- TNFRSF21 (TNF receptor superfamily member 21)
- EPHB1 (EPH receptor B1)
- NKX3-1 (NK3 homeobox 1)
- FERMT1 (FERM domain containing kindlin 1)
- NGFR (nerve growth factor receptor)
- E2F3 (E2F transcription factor 3)
- LAPTM5 (lysosomal protein transmembrane 5)
- CAV2 (caveolin 2)
- GDF5 (growth differentiation factor 5)
- DAB2IP (DAB2 interacting protein)
- KRT5 (keratin 5)
- TINF2 (TERF1 interacting nuclear factor 2)
- PTPRM (protein tyrosine phosphatase receptor type M)
- LOC615045 (phospholipase A2, membrane associated)
- CNMD (chondromodulin)
- IFNG (interferon gamma)
- GHRL (ghrelin and obestatin prepropeptide)
- NELL1 (neural EGFL like 1)
- GATA6 (GATA binding protein 6)
- KRIT1 (KRIT1 ankyrin repeat containing)
- TMIGD1 (transmembrane and immunoglobulin domain containing 1)
- NODAL (nodal growth differentiation factor)
- NDRG4 (NDRG family member 4)
- SIX5 (SIX homeobox 5)
- DSC1 (desmocollin 1)
- MIR124A-1 (microRNA mir-124a-1)
- F6QK68
- FBLN1 (fibulin 1)
- IL26 (interleukin 26)
- EIF2AK2 (eukaryotic translation initiation factor 2 alpha kinase 2)
- FAP (fibroblast activation protein alpha)
- VGLL4 (vestigial like family member 4)
- VASH1 (vasohibin 1)
- CAV1 (caveolin 1)
- A0AAF6ZA83
- KLF9 (KLF transcription factor 9)
- HMOX1 (heme oxygenase 1)
- MYC (MYC proto-oncogene, bHLH transcription factor)
- APOD (apolipoprotein D)
- PLXNB1 (plexin B1)
- PTGIR (prostaglandin I2 receptor)
- DUSP10 (dual specificity phosphatase 10)
- GPNMB (glycoprotein nmb)
- ATP5IF1 (ATP synthase inhibitory factor subunit 1)
- ADIPOQ (adiponectin, C1Q and collagen domain containing)
- APOH (apolipoprotein H)
- IGFBP5 (insulin like growth factor binding protein 5)
- CEBPB (CCAAT enhancer binding protein beta)
- ATP5F1A (ATP synthase F1 subunit alpha)
- VSIR (V-set immunoregulatory receptor)
- NOG (noggin)
- PHF7 (PHD finger protein 7)
- NFIB (nuclear factor I B)
- ENPP3 (ectonucleotide pyrophosphatase/phosphodiesterase 3)
- CTLA4 (cytotoxic T-lymphocyte associated protein 4)
- SYNJ2BP (synaptojanin 2 binding protein)
- IGFBP3 (insulin like growth factor binding protein 3)
- TYROBP (transmembrane immune signaling adaptor TYROBP)
- TFDP1 (transcription factor Dp-1)
- PLA2G5 (phospholipase A2 group V)

GO term: negative regulation of cell population proliferation
Any process that stops, prevents or reduces the rate or extent of cell proliferation.
Identifier: GO:0008285
Synonyms: down regulation of cell proliferation; down-regulation of cell proliferation; downregulation of cell proliferation
Parent terms: is a regulation of cell population proliferation; is a negative regulation of cellular process
Regulates: negatively regulates cell population proliferation
Child terms with annotated genes: negative regulation of skeletal muscle cell proliferation (2); negative regulation of osteoblast proliferation (8); negative regulation of fibroblast proliferation (10); negative regulation of smooth muscle cell proliferation (21); negative regulation of epithelial cell proliferation (44); negative regulation of cardiac muscle cell proliferation (2); negative regulation of cell proliferation involved in contact inhibition (2); negative regulation of glial cell proliferation (2); negative regulation of fat cell proliferation (3); negative regulation of leukocyte proliferation (35); negative regulation of mesenchymal cell proliferation (4); negative regulation of chorionic trophoblast cell proliferation (2); negative regulation of cell proliferation involved in kidney development (3); negative regulation of chondrocyte proliferation (2); negative regulation of cell proliferation involved in heart morphogenesis (2); negative regulation of neural precursor cell proliferation (5); negative regulation of stem cell proliferation (4)
